Organism: Mus musculus
Source: Gene Ontology annotations
Aspect: molecular function
Evidence codes: IBA biological aspect of ancestor; ISO sequence orthology

Genes annotated directly (1):
- Akr1d1 (aldo-keto reductase family 1, member D1): enables, IBA

Genes annotated directly: enables, ISO (4):
Akr1c12 Akr1c14 Akr1c20 Akr1cl

Genes annotated directly: enables, IBA; ISO (5):
- Akr1c13 (aldo-keto reductase family 1, member C13)
- Akr1c18 (aldo-keto reductase family 1, member C18)
- Akr1c19 (aldo-keto reductase family 1, member C19)
- Akr1c21 (aldo-keto reductase family 1, member C21)
- Akr1c6 (aldo-keto reductase family 1, member C6)

GO term: ketosteroid monooxygenase activity
Catalysis of the reaction: O2 + NADPH + progesterone = H2O + NADP+ + testosterone acetate.
Identifier: GO:0047086
Parent terms: is a oxidoreductase activity, acting on paired donors, with incorporation or reduction of molecular oxygen, NAD(P)H as one donor, and incorporation of one atom of oxygen
